Organism: Homo sapiens
Source: DSigDB
Evidence: PubChem bioassay activity

Targets (1):
- AR (androgen receptor): Potency 68.5896 uM

Compound: 2-Furaldehyde
